# developmental and epileptic encephalopathy, 24

Organism: Homo sapiens
Source: GenCC gene-disease validity submissions

Genes (1):
- HCN1 (hyperpolarization activated cyclic nucleotide gated potassium channel 1): definitive (autosomal dominant, Ambry Genetics); strong (autosomal dominant, Labcorp Genetics (formerly Invitae)) PMID:24747641 PMID:27541642; definitive (autosomal dominant, G2P) PMID:24747641

Identifier: MONDO:0014377
